# BL4284 (HGS)

Organism: Homo sapiens
Source: Harmonizome dataset NURSA Protein Complexes
Set type: protein complex
Association: protein-protein complex associations by identification of protein in complex recovered using IP-MS
Measurement: protein complex by immuno-precipitation followed by mass spectrometry

Genes (97):
- AGAP3 (ArfGAP with GTPase domain, ankyrin repeat and PH domain 3)
- RAVER1 (ribonucleoprotein, PTB binding 1)
- PPP2R1A (protein phosphatase 2 scaffold subunit Aalpha)
- FLNA (filamin A)
- UBTF (upstream binding transcription factor)
- GCN1 (GCN1 activator of EIF2AK4)
- SEC31A (SEC31 homolog A, COPII component)
- EIF4E2 (eukaryotic translation initiation factor 4E family member 2)
- EEF1A2 (eukaryotic translation elongation factor 1 alpha 2)
- SLC12A7 (solute carrier family 12 member 7)
- DSP (desmoplakin)
- GBP1 (guanylate binding protein 1)
- DDX17 (DEAD-box helicase 17)
- ANLN (anillin, actin binding protein)
- TUBB4B (tubulin beta 4B class IVb)
- CDC5L (cell division cycle 5 like)
- HSP90AB1 (heat shock protein 90 alpha family class B member 1)
- CUL2 (cullin 2)
- RBM20 (RNA binding motif protein 20)
- SMC1A (structural maintenance of chromosomes 1A)
- DCP1A (decapping mRNA 1A)
- PCBP3 (poly(rC) binding protein 3)
- EEF1A1 (eukaryotic translation elongation factor 1 alpha 1)
- PRPF19 (pre-mRNA processing factor 19)
- NUCLEOLIN (nucleolin multifunctional protein)
- DCD (dermcidin)
- HSPA1L (heat shock protein family A (Hsp70) member 1 like)
- KIF11 (kinesin family member 11)
- TUBB (tubulin beta class I)
- COPZ1 (coat protein complex I subunit zeta 1)
- ACTG2 (actin gamma 2, smooth muscle)
- HSPA6 (heat shock protein family A (Hsp70) member 6)
- PDCD10 (programmed cell death 10)
- MAP4 (microtubule associated protein 4)
- HSPA9 (heat shock protein family A (Hsp70) member 9)
- TUBB6 (tubulin beta 6 class V)
- IGFBP3 (insulin like growth factor binding protein 3)
- SFPQ (splicing factor proline and glutamine rich)
- DENND4B (DENN domain containing 4B)
- HSPA5 (heat shock protein family A (Hsp70) member 5)
- C4B (complement C4B (Chido/Rodgers blood group))
- HGS (hepatocyte growth factor-regulated tyrosine kinase substrate)
- SEPTIN9 (septin 9)
- HDAC1 (histone deacetylase 1)
- RPLP1 (ribosomal protein lateral stalk subunit P1)
- STAM2 (signal transducing adaptor molecule 2)
- HSPA8 (heat shock protein family A (Hsp70) member 8)
- TPR (translocated promoter region, nuclear basket protein)
- LMNA (lamin A/C)
- PARP1 (poly(ADP-ribose) polymerase 1)
- EDC3 (enhancer of mRNA decapping 3)
- MYH9 (myosin heavy chain 9)
- DDB1 (damage specific DNA binding protein 1)
- HSPA1B (heat shock protein family A (Hsp70) member 1B)
- ZNF432 (zinc finger protein 432)
- PDXDC1 (pyridoxal dependent decarboxylase domain containing 1)
- UIMC1 (ubiquitin interaction motif containing 1)
- RAB7A (RAB7A, member RAS oncogene family)
- FHL3 (four and a half LIM domains 3)
- NPM1 (nucleophosmin 1)
- HUWE1 (HECT, UBA and WWE domain containing E3 ubiquitin protein ligase 1)
- STRN (striatin)
- STAM (signal transducing adaptor molecule)
- CCAR2 (cell cycle and apoptosis regulator 2)
- SYNE1 (spectrin repeat containing nuclear envelope protein 1)
- TRIP13 (thyroid hormone receptor interactor 13)
- DOCK2 (dedicator of cytokinesis 2)
- PLOD3 (procollagen-lysine,2-oxoglutarate 5-dioxygenase 3)
- PDE7A (phosphodiesterase 7A)
- THSD7B (thrombospondin type 1 domain containing 7B)
- HAPSTR1 (HUWE1 associated protein modifying stress responses)
- GTF2I (general transcription factor IIi)
- HAUS6 (HAUS augmin like complex subunit 6)
- NUMA1 (nuclear mitotic apparatus protein 1)
- ACTG1 (actin gamma 1)
- TUBA3E (tubulin alpha 3e)
- HSP90AA1 (heat shock protein 90 alpha family class A member 1)
- GALT (galactose-1-phosphate uridylyltransferase)
- SUB1 (SUB1 regulator of transcription)
- RUVBL1 (RuvB like AAA ATPase 1)
- DNAH8 (dynein axonemal heavy chain 8)
- PUM3 (pumilio RNA binding family member 3)
- RACGAP1 (Rac GTPase activating protein 1)
- HSPA2 (heat shock protein family A (Hsp70) member 2)
- IQGAP1 (IQ motif containing GTPase activating protein 1)
- PUF60 (poly(U) binding splicing factor 60)
- KIF4A (kinesin family member 4A)
- TUBB2A (tubulin beta 2A class IIa)
- TUBB7P (tubulin beta 7 pseudogene)
- KDM3B (lysine demethylase 3B)
- PCBP1 (poly(rC) binding protein 1)
- HNRNPU (heterogeneous nuclear ribonucleoprotein U)
- CTTNBP2NL (CTTNBP2 N-terminal like)
- RBBP7 (RB binding protein 7, chromatin remodeling factor)
- C9orf40 (chromosome 9 open reading frame 40)
- FLYWCH2 (FLYWCH family member 2)
- UBA52 (ubiquitin A-52 residue ribosomal protein fusion product 1)
